GO term: target-directed miRNA degradation
Species: Sus scrofa
Database: Gene Ontology annotations
Description: The process in which a miRNA is targeted for degradation by a non-coding RNA or mRNA. The binding of an RNA to a target miRNA within a RISC complex results in either ubiquitin-mediated degradation of AGO protein or the displacement of the 3' end of the miRNA, exposing it to nucleases.
Identifier: GO:0140958
Synonyms: target-directed microRNA degradation; TDMD
Parent terms: is a miRNA catabolic process; is a post-transcriptional gene silencing; is a negative regulation of miRNA-mediated gene silencing
Aspect: biological process
Evidence codes: IBA biological aspect of ancestor; IEA electronic annotation

Genes annotated directly (3):
- A0A8D0P6A0: involved in, IEA
- TENT2 (terminal nucleotidyltransferase 2): involved in, IEA
- ELOB (elongin B): involved in, IBA
